Compound: BISDEMETHOXYCURCUMIN
Species: Homo sapiens
Database: Probes & Drugs

Targets (9):
- PTGS2 (prostaglandin-endoperoxide synthase 2): biochemical pActivity 4.44
- CDR1 (cerebellar degeneration related 1): biochemical pActivity 4.4
- AKR1B1 (aldo-keto reductase family 1 member B): biochemical pActivity 5.29
- GLO1 (glyoxalase I): biochemical pActivity 4.74
- MAOB (monoamine oxidase B): biochemical pActivity 5.84
- CAMK2A (calcium/calmodulin dependent protein kinase II alpha): biochemical pActivity 4.43
- SSSIM: biochemical pActivity 7.52
- AKR1B10 (aldo-keto reductase family 1 member B10): biochemical pActivity 7.22
- ACHE (acetylcholinesterase (Yt blood group)): biochemical pActivity 4.74
